Structure: scapholunate
Species: Mus musculus
Database: Alliance of Genome Resources curated wild-type expression
Identifier: EMAPA:36166
Parent terms: is a proximal carpal bone
Aspect: anatomical structure

Genes expressed here (1):
- Hoxa11 (homeobox A11): (TS23, RNA in situ) PMID:34010606; (TS23, knock-in reporter) PMID:34010606
